stage 5 neuroblast
Drosophila melanogaster, FlyBase phenotype annotations (phenotypic class, or the anatomical structure affected)

A neuroblast delaminating in the fifth and final wave of neuroblast delamination from the ventral neurectoderm. This wave begins during embryonic in late stage 11. The S5 neuroblasts delaminate into columns in between the existing intermediate and lateral columns of neuroblasts (Doe, 1992).

Identifier: FBbt:00001420
Parent terms: is a neuroblast
Child terms with annotated genes: neuroblast NB2-3 (1); neuroblast NB4-3 (1); neuroblast NB5-1 (2); neuroblast NB5-5 (3); neuroblast NB7-3 (12)

Genes whose perturbation gives this phenotype (1):
- SoxN (SoxNeuro): SoxN<GA1192> PMID:12183372

Further genes annotated to more specific terms (11):
brk, CycA, eg, Egfr, en, gsb, hb, hh, nkd, ptc, wg
